Organism: Macaca mulatta
Source: Gene Ontology annotations
Aspect: molecular function
Evidence codes: IBA biological aspect of ancestor; IEA electronic annotation

Genes annotated directly (3):
- TET2: enables, IBA; IEA
- TET1: enables, IBA; IEA
- TET3: enables, IEA; IBA

GO term: DNA 5-methylcytosine dioxygenase activity
Catalysis of the reaction: 5-methylcytosine (5mC) in DNA + 2-oxoglutarate + O2 = 5-hydroxymethylcytosine (5hmC) in DNA + succinate + CO2. This reaction is the first step in the removal of cytosine methylated on position 5 in double-stranded DNA. This activity can iteratively oxidize 5hmC to 5-formylcytosine (5fC) and to 5-carboxylcytosine (5caC).
Identifier: GO:0070579
Parent terms: is a 2-oxoglutarate-dependent dioxygenase activity; is a catalytic activity, acting on DNA
